# centromeric DNA binding

Organism: Gallus gallus
Source: Gene Ontology annotations
Aspect: molecular function
Evidence codes: IBA biological aspect of ancestor; IEA electronic annotation

Binding to a centromere, a region of chromosome where the spindle fibers attach during mitosis and meiosis.

Genes annotated directly (3):
- MSH2 (mutS homolog 2): enables, IEA
- CENPC (centromere protein C): enables, IEA; IBA
- A0A8V0XKC1: enables, IBA

Identifier: GO:0019237
Synonyms: centromere binding
Parent terms: is a sequence-specific double-stranded DNA binding
